microRNA set: Autoimmune thyroid disease
Species: Mus musculus
Database: miEAA, miRPathDB KEGG mature

microRNAs (28):
- mmu-miR-509-5p
- mmu-miR-378a-3p
- mmu-miR-1960
- mmu-miR-148b-3p
- mmu-miR-493-3p
- mmu-miR-295-3p
- mmu-miR-291a-3p
- mmu-miR-152-3p
- mmu-miR-181c-5p
- mmu-miR-3471
- mmu-miR-181b-5p
- mmu-miR-148a-3p
- mmu-miR-1224-5p
- mmu-miR-302d-3p
- mmu-miR-712-5p
- mmu-miR-302a-3p
- mmu-miR-122-5p
- mmu-miR-302b-3p
- mmu-miR-3475-3p
- mmu-miR-3058-5p
- mmu-miR-126a-5p
- mmu-miR-3106-5p
- mmu-miR-5114
- mmu-miR-1194
- mmu-miR-5133
- mmu-miR-3077-3p
- mmu-miR-181d-5p
- mmu-miR-294-3p
